# Adrenal gland - Macrophages (cell type enriched in tissue)

Organism: Homo sapiens
Source: Human Protein Atlas

Genes (274):
HRH2 CD33 PRKCB NOD2 PTPRC LYZ EBI3 CD300C NFAM1 HK3 LILRB5 HCK ADGRG6 CSF2RB RNASET2 TLR5 FOLR2 CRYBB1 LILRB4 GMIP KCNE3 CR1 SECTM1 TMEM150B TLR8
PTPRO GPR34 IL18 GPBAR1 SLC1A3 FFAR4 FCGR2A ALOX5 IL12RB1 TLR7 IFI30 TREM2 TMEM52B SMAP2 RASGRP4 STYXL2 CD300A ST8SIA4 RYR1 GPSM3 FYB1 GPR132 CALHM6 PYCARD EVI2B
PIK3AP1 RNASE1 ARHGAP30 ITGB2 CORO1A C1QA TNFSF8 PARVG C1QB TGFBI DOK2 LAT2 ITGAM SLCO2B1 LILRA2 MAFB CD84 VSIG4 PRSS36 NLRP3 CSF2RA LPAR5 AIF1 TNFAIP8 SLC7A7
ADAP2 NPL NEUROG3 IL10 SAMSN1 SIGLEC16 EMILIN2 TFCP2L1 FGD2 C1orf162 BLNK SIGLEC9 P2RY6 PTAFR MPEG1 OSCAR TNFRSF1B SIGLEC8 CYBB SCIMP TNFRSF11A CES3 CAPG CD300LF ST14
MS4A4A BTK C2 HCST LAIR1 SLA EVI2A F13A1 GPR65 PILRA TMEM106A FMN1 RAB39A CTSS MRC1 ABI3 SLC15A3 NCF1 LGI2 CMKLR1 SIGLEC10 WAS TRIM14 ZC3H12D PIK3R5
NAIP TBXAS1 VAV1 LST1 FPR2 SLC2A5 CD53 CCDC200 RGS18 TM6SF1 RAP2B TASL RUBCNL APBB1IP FPR3 RNASE6 LILRB1 GAS7 CD4 RGS10 CD209 COLEC12 MEFV FAM78A ARRB2
SASH3 FCGR3A CACNA2D4 C1QC NCF2 FCGR1A NLRC4 PIK3CD RASSF4 SIGLEC14 CYBA LYVE1 GLDN IRF5 CDCP1 TIPE2 DLEU7 MYO1F FCGR2B TBC1D12 ADORA3 SNX20 MGAT4A RIPK3 MS4A6A
KCNAB2 TLR2 RNASE2 VAMP8 DOK3 SYK PLCB2 SH3BP1 FERMT3 ARL11 KMO CD37 VNN1 P2RY13 ACSM5 PEAK3 FCGR2C GAL3ST4 CPVL TMEM121B PIK3CG HPGDS IGSF6 CYTH4 KCNK13
FPR1 SELPLG TYROBP CD163 CARD9 CD86 CSF1R SLAMF8 SPI1 SIGLEC1 TRIM50 RGS19 GNA15 ALOX5AP TMEM236 LINGO3 CCDC152 LGALS9 HTR7 DAPP1 PTGS1 LY86 P2RY12 RHBDF2 HCLS1
PLEK HAVCR2 FCGBP ATP8B4 TMIGD3 PSTPIP1 SIRPB2 FCGRT STAB1 STAC3 ADAM28 CD200R1 IL10RA TFEC MS4A7 GNGT2 LILRB3 OTULINL AOAH LILRB2 FCER1G PTPRJ CASS4 LILRA1 MSR1
C3AR1 PIK3R6 LCP2 NRROS CCR1 TLR1 LILRA6 DOCK2 MARCHF1 FLT3 THEMIS2 CLEC7A BIN2 WDFY4 ALOX15B TRPM2 APOBR ADCY7 HVCN1 GCNT1 SAP30 LAPTM5 C5AR1 NCKAP1L
